GO term: carotenoid metabolic process
Species: Homo sapiens
Database: Gene Ontology annotations
Description: The chemical reactions and pathways involving carotenoids, tetraterpenoid compounds in which two units of 4 isoprenoid residues joined head-to-tail are themselves joined tail-to-tail.
Identifier: GO:0016116
Synonyms: carotenoid metabolism
Parent terms: is a terpenoid metabolic process
Child terms with annotated genes: carotenoid biosynthetic process (1); carotenoid catabolic process (1); xanthophyll metabolic process (2)
Aspect: biological process
Evidence codes: IEA electronic annotation; ISS sequence or structural similarity

Genes annotated directly (1):
- BCO2 (beta-carotene oxygenase 2): involved in, IEA; ISS PMID:21106934

Further genes annotated to more specific terms (1):
RPE65
